Organism: Danio rerio
Source: FishEnrichr library Anatomy GeneRIF Predicted zscore
Set type: genes predicted for the term from their co-expression with genes already linked to it

Genes (44):
- yap1 (Yes1 associated transcriptional regulator)
- dla (deltaA)
- gli2a (GLI family zinc finger 2a)
- fgfr2 (fibroblast growth factor receptor 2)
- col4a6 (collagen, type IV, alpha 6)
- lamb1a (laminin subunit beta 1a)
- lama5 (laminin subunit alpha 5)
- pdgfra (platelet-derived growth factor receptor, alpha polypeptide)
- frem1b (Fras1 related extracellular matrix 1b)
- cdon (cell adhesion associated, oncogene regulated)
- ptch2 (patched 2)
- gpc4 (glypican 4)
- crabp2a (cellular retinoic acid binding protein 2, a)
- wnt5b (wingless-type MMTV integration site family, member 5b)
- fzd2 (frizzled class receptor 2)
- dtnba (dystrobrevin, beta a)
- frem3 (Fras1 related extracellular matrix 3)
- hoxd4a (homeobox D4a)
- myh7 (myosin heavy chain 7)
- mdka (midkine a)
- wls (Wnt ligand secretion mediator)
- fras1 (Fraser extracellular matrix complex subunit 1)
- hapln1a (hyaluronan and proteoglycan link protein 1a)
- hmcn2 (hemicentin 2)
- zeb1b (zinc finger E-box binding homeobox 1b)
- notch3 (notch receptor 3)
- znf503 (zinc finger protein 503)
- zbtb16a (zinc finger and BTB domain containing 16a)
- foxc1a (forkhead box C1a)
- myh10 (myosin, heavy chain 10, non-muscle)
- amotl2a (angiomotin like 2a)
- boc (BOC cell adhesion associated, oncogene regulated)
- col4a5 (collagen type IV alpha 5 chain)
- smo (smoothened, frizzled class receptor)
- sox9a (SRY-box transcription factor 9a)
- dld (deltaD)
- cdh2 (cadherin 2, type 1, N-cadherin (neuronal))
- epha4a (eph receptor A4a)
- cav1 (caveolin 1)
- angptl2b (angiopoietin like 2b)
- rock2a (rho-associated, coiled-coil containing protein kinase 2a)
- alcama (activated leukocyte cell adhesion molecule a)
- dusp6 (dual specificity phosphatase 6)
- meis1b (Meis homeobox 1 b)

Gene set: endocardial cushion
